Organism: Homo sapiens
Source: GeneSigDB
Tissue: Leukemia
Study organism: Human
Platform: affy_U133Plus2
Source paper: PMID 17068154, Table31

Genes (49):
ADA, BCL11A, BEX2, BLNK, C3AR1, CACNA2D4, CBFA2T3, CD14, CD33, CLEC5A, CLEC7A, CTSG, CX3CR1, FCGR1A, FCMR, FCN1, GPR160, HES6, IFNLR1, IGLL1, JCHAIN, KCNE3, KCNK17, LDLRAD4, MNDA,
MYO6, NAPSB, PDZRN3, PFKFB2, PPM1K, PTPRS, RASD1, RGS18, RUNX2, SCN3A, SDK2, SELL, SERHL, SERHL2, SIGLEC6, SLC38A1, SOX4, SPIB, TCL1A, TLR8, TNNI2, UGCG, VSIG4, WASF1

Signature: Leukemia_Dijkman07_63genes
Table 3 Genes differentially expressed in CD4+CD56+HN versus c-AML Genes differentially expressed in CD4+CD56+HN versus c-AML resulting from supervised analysis applying a fold change difference of at least 10. Expression distribution according to the Genomics Institute of the Novartis Research Foundation (GNF) SymAtlas is indicated (X). Bold indicates genes seemingly characteristic for CD4+CD56+HN (for details see \Putative oncogenes\" and \"Novel membrane-bound markers for CD4+CD56+HN\"). NA indicates not available. * Genes verified by real-time RT-PCR."
